chr17 71809047 71812162
Rattus norvegicus, miEAA, miRBase Cluster precursor

microRNAs (2):
rno-mir-466b-1, rno-mir-466b-2
